Organism: Homo sapiens
Source: Enrichr library DisGeNET
Set type: genes associated with a disease
Resource: https://www.disgenet.org

Genes (20):
- RNU4ATAC (RNA, U4atac small nuclear)
- NEK8 (NIMA related kinase 8)
- LBR (lamin B receptor)
- TRIP11 (thyroid hormone receptor interactor 11)
- PTEN (phosphatase and tensin homolog)
- SLC26A2 (solute carrier family 26 member 2)
- ZMPSTE24 (zinc metallopeptidase STE24)
- COL11A1 (collagen type XI alpha 1 chain)
- FLNA (filamin A)
- CENPF (centromere protein F)
- PHGDH (phosphoglycerate dehydrogenase)
- COL2A1 (collagen type II alpha 1 chain)
- GDF5 (growth differentiation factor 5)
- FLNB (filamin B)
- ALPL (alkaline phosphatase, biomineralization associated)
- GBA1 (glucosylceramidase beta 1)
- PTH1R (parathyroid hormone 1 receptor)
- SLC35D1 (solute carrier family 35 member D1)
- LMNA (lamin A/C)
- OSTM1 (osteoclastogenesis associated transmembrane protein 1)

Gene set: Stillbirth
